Organism: Homo sapiens
Source: Alliance of Genome Resources disease annotations
Evidence codes: IAGP association of genotype and phenotype

Associated genes (1):
- PHC1 (polyhomeotic homolog 1): implicated, IAGP

Disease: primary autosomal recessive microcephaly 11
A primary autosomal recessive microcephaly that has material basis in homozygous or compound heterozygous mutation in the PHC1 gene on chromosome 12p13.
Identifier: DOID:0070287
Synonyms: MCPH11; PHC1-RELATED CONDITION
Parent terms: is a autosomal recessive primary microcephaly
